Disease: Mitochondrial DNA depletion syndrome, encephalomyopathic form with methylmalonic aciduria
Species: Homo sapiens
Database: Orphanet rare diseases and associated genes
Description: A rare mitochondrial DNA depletion syndrome characterized by neonatal or infantile onset of global developmental delay, hypotonia, failure to thrive, progressive neurologic decline, sensorineural deafness, and movement disorder. Seizures, external ophthalmoplegia, polyneuropathy, cardiomyopathy, and renal tubular dysfunction have also been reported. Brain imaging may show T2-weighted hyperintensities in the basal ganglia, and laboratory examination may reveal lactic acidosis and mild methylmalonic aciduria.
Identifier: ORPHA:1933
Parent terms: is a Mitochondrial DNA depletion syndrome, encephalomyopathic form; is a Rare syndromic intellectual disability without multiple congenital anomalies/dysmorphic syndrome

Associated genes (1):
- SUCLA2 (succinate-CoA ligase ADP-forming subunit beta): disease-causing germline mutation(s), PMID:17287286 PMID:20301762
